CHST12 (Homo sapiens): relations recorded in curated interaction databases

CHST12 interacts with ALPG (BioGRID) [PMID 33961781]; ATP23 (IntAct/BioGRID) [PMID 28514442, 33961781]; B3GAT3 (BioGRID) [PMID 33961781]; B4GAT1 (BioGRID) [PMID 33961781]; BTNL2 (BioGRID) [PMID 33961781]; C1QTNF7 (BioGRID) [PMID 33961781]; C1orf54 (BioGRID) [PMID 33961781]; CANT1 (BioGRID) [PMID 33961781]; CANX (BioGRID) [PMID 33961781]; CBLN4 (BioGRID) [PMID 33961781]; CBX8 (IntAct/BioGRID) [PMID 26496610]; CEACAM8 (BioGRID) [PMID 33961781]; CHRNA4 (BioGRID) [PMID 33961781]; CHRNB2 (BioGRID) [PMID 33961781]; CLEC12B (BioGRID) [PMID 33961781]; CLGN (BioGRID) [PMID 33961781]; CRP (IntAct/BioGRID) [PMID 28514442, 33961781]; DKK3 (IntAct/BioGRID) [PMID 28514442, 33961781]; DNAJB9 (BioGRID) [PMID 33961781]; DPEP2 (BioGRID) [PMID 26186194]; ECEL1 (BioGRID) [PMID 33961781]; EDDM3B (BioGRID) [PMID 33961781]; FBXO2 (IntAct/BioGRID) [PMID 28514442, 33961781]; FIBIN (BioGRID) [PMID 33961781]; GAA (BioGRID) [PMID 33961781].
CHST12 interacts with GXYLT1 (BioGRID) [PMID 33961781]; HLA-DPA1 (BioGRID) [PMID 33961781]; HLA-DRA (BioGRID) [PMID 26186194, 33961781]; HLA-G (BioGRID) [PMID 33961781]; HSPA5 (BioGRID) [PMID 33961781]; HTR3C (IntAct/BioGRID) [PMID 26186194, 28514442, 33961781]; IFI30 (BioGRID) [PMID 33961781]; ISLR (BioGRID) [PMID 33961781]; ITM2B (IntAct/BioGRID) [PMID 26186194, 28514442, 33961781]; ITM2C (BioGRID) [PMID 33961781]; KLK15 (BioGRID) [PMID 33961781]; LCN6 (BioGRID) [PMID 33961781]; LDLRAD1 (BioGRID) [PMID 33961781]; LGI1 (BioGRID) [PMID 33961781]; LIPG (BioGRID) [PMID 33961781]; LLCFC1 (BioGRID) [PMID 33961781]; LYZL1 (IntAct/BioGRID) [PMID 28514442, 33961781]; MAD2L2 (IntAct/BioGRID) [PMID 28514442, 33961781]; MFAP4 (BioGRID) [PMID 33961781]; MPPE1 (IntAct/BioGRID) [PMID 28514442, 33961781]; NAAA (BioGRID) [PMID 26186194]; PABPC1 (IntAct) [PMID 26496610]; PDGFRA (BioGRID) [PMID 33961781]; PON2 (IntAct/BioGRID) [PMID 26186194, 28514442, 33961781]; PRG2 (BioGRID) [PMID 33961781].
CHST12 interacts with PTCH1 (IntAct/BioGRID) [PMID 26186194, 28514442, 33961781]; PTPRK (BioGRID) [PMID 26186194]; RLN1 (BioGRID) [PMID 33961781]; RMND1 (IntAct/BioGRID) [PMID 28514442, 33961781]; RUSF1 (BioGRID) [PMID 33961781]; SCGB2A2 (BioGRID) [PMID 33961781]; SDF2L1 (BioGRID) [PMID 33961781]; SDF4 (IntAct/BioGRID) [PMID 26186194, 28514442, 33961781]; SEL1L (IntAct/BioGRID) [PMID 28514442, 33961781]; SFTPC (BioGRID) [PMID 33961781]; SLC22A1 (BioGRID) [PMID 31318583]; SSRP1 (IntAct/BioGRID) [PMID 28514442]; ST8SIA5 (BioGRID) [PMID 33961781]; TGOLN2 (BioGRID) [PMID 35696571]; TMEM106A (BioGRID) [PMID 33961781]; TMEM59 (BioGRID) [PMID 33961781]; TNFSF13B (BioGRID) [PMID 26186194]; TRADD (IntAct/BioGRID) [PMID 30561431]; UGGT1 (IntAct/BioGRID) [PMID 17353931].